caveolin
Homo sapiens, Harmonizome dataset GeneRIF Biological Term Annotations

Set type: biological term
Association: gene-biological term associations from literature-supported statements describing functions of genes
Measurement: association by literature curation

Genes (34):
AGTR1 ANXA6 APOE CASR CAV1 CAV2 CAV3 CAVIN3 DNM2 ESR1 GJA1 ITGA2 ITGB1 KCNJ10 KNG1 MAPK14 MIR204 NOX1 OXTR PAK1 PLAUR PPARG RHOC SCARB1 SHBG
SMAD1 STAT3 TFPI TGFB1 TRPM3 TXNRD1 VCAM1 WNT3 XRCC6
